Organism: Drosophila melanogaster
Source: FlyEnrichr library GO Biological Process 2018
Set type: genes annotated to a Gene Ontology biological process

Genes (11):
mod(mdg4) fest sa Klp67A Rae1 aly pelo mia can orb2 tef

Gene list: male meiosis I (GO:0007141)
